histone H3K14 ubiquitin ligase activity
Sus scrofa, Gene Ontology annotations

Catalysis of the transfer of a ubiquitin molecule to histone 3 at the lysine-14 residue.

Identifier: GO:0140851
Synonyms: histone H3-K14 ubiquitin ligase activity; histone ubiquitin ligase activity (H3-K14 specific)
Parent terms: is a histone H3 ubiquitin ligase activity
Aspect: molecular function
Evidence codes: IEA electronic annotation

Genes annotated directly (3):
- G2E3 (G2/M-phase specific E3 ubiquitin protein ligase): enables, IEA
- PHF7 (PHD finger protein 7): enables, IEA
- UHRF1 (ubiquitin like with PHD and ring finger domains 1): enables, IEA
